Organism: Homo sapiens
Source: Enrichr library Rummagene signatures
Set type: gene sets mined from supplementary tables of open-access papers
Resource: https://rummagene.com/

Labelled down (15):
GFI1B, CCDC6, PEBP1, HSF2, STAT5B, SPZ1, CEBPA, HNF4A, AHR, MEF2A, NFE2L1, NR1I2, TAL1, FOXP3, FOXO3

Gene list: PMC4496176-oncotarget-06-8687-s003.xls-breast Down-Regulated-00532 Glycosaminoglycan Biosynthesis - Chondroitin Sulfate 23
Study: PMC4496176
